Phenotype: chemical compound accumulation: decreased (elemental boron)
Species: Saccharomyces cerevisiae S288C
Database: Saccharomyces Genome Database phenotype annotations
Parent terms: is a chemical compound accumulation: decreased

Genes whose perturbation gives this phenotype (2):
- DUR3 (Dur3p): null, classical genetics, 20% decrease in intracellular boron accumulation PMID:16923078
- BOR1 (Bor1p): overexpression, classical genetics, 40% decrease in intracellular boron accumulation PMID:16923078
